Gene list: cytoplasmic dynein complex (GO:0005868)
Species: Caenorhabditis elegans
Database: WormEnrichr library Coexpression Predicted GO Cellular Component 2018
Set type: genes predicted for the term from their co-expression with genes already linked to it

Genes (181):
Y37D8A.25 C38C3.4 ser-2 gar-2 acr-19 jun-1 fax-1 sup-18 npr-1 best-23 oig-2 twk-17 ckk-1 rpb-12 lsm-8 che-13 lgc-4 abts-3 ast-1 C09G1.4 acr-3 ndx-1 lsm-7 unc-30 D2005.3
C09F5.3 mrps-23 iscu-1 mod-5 tppp-1 lgc-38 cal-8 F45G2.9 cal-2 gstk-2 dyf-18 acr-7 casy-1 dyf-1 dph-3 ets-5 lgc-57 ndx-8 seb-3 mps-1 coq-3 R05G6.5 Y45G12C.10 ndua-2 F43C9.2
phip-1 twk-29 cpx-1 hot-1 acr-15 str-222 eat-2 sol-1 pag-3 hpo-30 kri-1 npr-27 twk-23 unc-94 che-2 cdkl-1 sid-5 twk-21 hot-3 dac-1 cfap-20 Y37H2C.4 Y54E5A.5 shw-1 his-35
hot-2 hot-9 C07H6.2 cox-6A str-113 unc-58 ttr-6 twk-45 moc-6 mapk-15 F39B2.3 gnrr-3 Y57G11C.22 osm-3 slc-17.1 lev-1 ocr-3 C01A2.4 hot-5 bbs-4 F57C9.6 dcs-1 dsc-1 ser-7 tyra-3
tyra-2 inpp-1 egl-47 snai-1 ift-20 lite-1 sulp-3 lgc-53 ubl-5 twk-43 F26E4.3 unc-38 twk-7 pbo-5 T08G11.3 dlc-3 B0563.7 T23G4.2 cal-1 glc-4 gcy-8 pnc-1 npr-18 twk-26 ZK512.4
acr-2 unc-86 pcdr-1 jnk-1 odr-2 rpc-2 qui-1 cal-4 mec-3 lgc-20 gcy-36 unc-4 str-86 hot-8 hen-1 tsp-7 cmk-1 str-253 E02A10.3 tbc-8 klp-13 rab-19 amt-2 abts-4 ift-74
glr-2 sro-1 K03A1.4 lgc-30 gpa-6 lgc-28 unc-98 dop-1 mai-1 cup-4 gpa-7 npr-3 ser-4 R07E4.3 stg-1 ncx-4 osm-5 gnrr-1 lim-4 lgc-25 lgc-39 lgc-10 lgc-41 npr-16 aqp-5
gpa-2 hlh-8 acl-11 unc-3 dyf-6 molo-1
